# pituitary gland hypoplasia

Organism: Mus musculus
Source: Mouse Genome Informatics, Mammalian Phenotype annotations of single-gene genotypes

decrease in the number of normal cells in normal arrangement in the pituitary, typically resulting in decreased size

Genes whose perturbation gives this phenotype (8):
- Sim1 (single-minded family bHLH transcription factor 1): Sim1<tm1Fan>/Sim1<tm1Fan> PMID:9784500
- Pitx2 (paired-like homeodomain transcription factor 2): Pitx2<tm1Rsd>/Pitx2<tm1Rsd> PMID:10499586; Pitx2<tm1.1Dmm>/Pitx2<tm2Sac> PMID:21898763
- Ghrh (growth hormone releasing hormone): Ghrh<tm1Salv>/Ghrh<tm1Salv> PMID:15155578
- Prop1 (paired like homeodomain factor 1): Prop1<tm1Sac>/Prop1<tm1Sac> PMID:15459176; Prop1<df>/Prop1<df> PMID:16556738
- Hes1 (hes family bHLH transcription factor 1): Hes1<tm1Fgu>/Hes1<tm1Fgu> PMID:17426285
- Six6 (sine oculis-related homeobox 6): Six6<tm1Rsd>/Six6<tm1Rsd> PMID:12130660
- Disp1 (dispatched RND transporter family member 1): Disp1<tm1Amc>/Disp1<tm1Amc> PMID:15269168
- Ndst1 (N-deacetylase/N-sulfotransferase (heparan glucosaminyl) 1): Ndst1<tm1.1Grob>/Ndst1<tm1.1Grob> PMID:16020517

Identifier: MP:0002659
Parent terms: is a small pituitary gland
